GO term: amino acid:proton symporter activity
Species: Escherichia coli K-12
Database: Gene Ontology annotations
Description: Enables the transfer of a solute or solutes from one side of a membrane to the other according to the reaction: amino acid(out) + H+(out) = amino acid(in) + H+(in).
Identifier: GO:0005280
Synonyms: hydrogen:amino acid symporter activity
Parent terms: is a amino acid:monoatomic cation symporter activity; is a solute:proton symporter activity
Child terms with annotated genes: proline:proton symporter activity (1); gamma-aminobutyric acid:proton symporter activity (1)
Aspect: molecular function
Evidence codes: IEA electronic annotation

Genes annotated directly (1):
- gltP (glutamate/aspartate : H(+) symporter GltP): enables, IEA

Further genes annotated to more specific terms (2):
proP, gabP
